Organism: Mus musculus
Source: miEAA, miRTarBase mature

microRNAs (10):
mmu-miR-144-3p mmu-miR-16-1-3p mmu-miR-466f-3p mmu-miR-466q mmu-miR-467f mmu-miR-503-3p mmu-miR-669c-3p mmu-miR-672-3p mmu-miR-7212-3p mmu-miR-8118

microRNA set: Gja5
